Organism: Homo sapiens
Source: Harmonizome dataset TISSUES Curated Tissue Protein Expression Evidence Scores
Set type: tissue
Association: protein-tissue associations by integrating evidence from manual literature curation
Measurement: association by literature curation

Genes (30):
- AKAP14 (A-kinase anchoring protein 14)
- ATG9A (autophagy related 9A)
- BPIFA1 (BPI fold containing family A member 1)
- BPIFB1 (BPI fold containing family B member 1)
- DEFB103A (defensin beta 103A)
- DEFB103B (defensin beta 103B)
- DHRS9 (dehydrogenase/reductase 9)
- DNAH1 (dynein axonemal heavy chain 1)
- DNAH10 (dynein axonemal heavy chain 10)
- DNAH11 (dynein axonemal heavy chain 11)
- DNAH3 (dynein axonemal heavy chain 3)
- DNAH6 (dynein axonemal heavy chain 6)
- DNAH7 (dynein axonemal heavy chain 7)
- DNAH8 (dynein axonemal heavy chain 8)
- DNAH9 (dynein axonemal heavy chain 9)
- GADD45A (growth arrest and DNA damage inducible alpha)
- LCN1 (lipocalin 1)
- MUC5B (mucin 5B, oligomeric mucus/gel-forming)
- NOS2 (nitric oxide synthase 2)
- P2RY2 (purinergic receptor P2Y2)
- PI3 (peptidase inhibitor 3)
- PLEKHB1 (pleckstrin homology domain containing B1)
- RPL37A (ribosomal protein L37a)
- S100A12 (S100 calcium binding protein A12)
- SCNN1A (sodium channel epithelial 1 subunit alpha)
- SCNN1D (sodium channel epithelial 1 subunit delta)
- SPMIP6 (sperm microtubule inner protein 6)
- UGT2A1 (UDP glucuronosyltransferase family 2 member A1 complex locus)
- WWC2 (WW and C2 domain containing 2)
- ZBTB14 (zinc finger and BTB domain containing 14)

Gene list: bronchoalveolar system
System pertaining to a bronchus and alveoli. (BRENDA Tissue and Enzyme Source Ontology, BTO_0000136)
